Organism: Macaca mulatta
Source: Gene Ontology annotations
Aspect: biological process
Evidence codes: IEA electronic annotation

Genes annotated directly: involved in, IEA (7):
DHX29, DHX37, EIF1AX, EIF2A, EIF5, EIF5B, NIP7

Further genes annotated to more specific terms (50):
A0A1D5QMI1, A0A1D5QQN2, A0A1D5R9V0, A0A5F8A835, ABT1, BOP1, BRIX1, C1QBP, DDX28, DDX3X, DHX30, EFL1, EIF6, ERAL1, FASTKD2, GTPBP10, GTPBP8, LOC701554, MALSU1, MCAT, MDN1, METTL15, METTL17, MPV17L2, MRM2,
MRM3, MRTO4, MTERF3, MTERF4, MTG2, NGRN, NOA1, NOP53, NSUN2, PRKDC, PWP2, RBFA, RCC1L, RPF2, RPL5, RPS14, RPS28, RPSA, RRP7A, RRS1, SBDS, TFB1M, TUFM, XRCC5, ZNF574

GO term: ribosome assembly
The aggregation, arrangement and bonding together of the mature ribosome and of its subunits.
Identifier: GO:0042255
Parent terms: is a membraneless organelle assembly; part of ribosome biogenesis
Child terms with annotated genes: ribosomal large subunit assembly (25); ribosomal small subunit assembly (16); cytosolic ribosome assembly (9); mitochondrial ribosome assembly (24)
